# assembly of large subunit precursor of preribosome

Organism: Bos taurus
Source: Gene Ontology annotations
Aspect: biological process
Evidence codes: IBA biological aspect of ancestor

The aggregation, arrangement and bonding together of a set of components to form the large subunit precursor of the preribosome.

Genes annotated directly (1):
- EIF6 (eukaryotic translation initiation factor 6): involved in, IBA

Identifier: GO:1902626
Synonyms: preribosome, large subunit precursor formation
Parent terms: is a protein-RNA complex assembly; part of ribosomal large subunit assembly
